intestinal pseudo-obstruction
Homo sapiens, Alliance of Genome Resources disease annotations

A colonic disease that is characterized by bowel obstruction resulting from impairment of the muscle contractions that move food through the digestive tract.

Identifier: DOID:0080072
Synonyms: chronic idiopathic intestinal pseudo-obstruction; chronic intestinal pseudo-obstruction; chronic intestinal pseudoobstruction; deficiency of argyrophil myenteric plexus; enteric neuropathy; familial visceral neuropathy, autosomal recessive
Parent terms: is a colonic disease; is a ileus; is a nervous system disease
Child terms with annotated genes: chronic atrial and intestinal dysrhythmia (1); megacystis-microcolon-intestinal hypoperistalsis syndrome (6); mitochondrial DNA depletion syndrome 8A (1); neuronal intestinal dysplasia type A (1); X-linked chronic idiopathic intestinal pseudo-obstruction (1); Familial Visceral Myopathy (6)
Evidence codes: IAGP association of genotype and phenotype; IEA electronic annotation

Associated genes (5):
- SPRY2 (sprouty RTK signaling antagonist 2): implicated via orthology, IEA based on Spry2 (Mmu)
- NUP35 (nucleoporin 35): implicated via orthology, IEA based on Nup35 (Mmu)
- PTEN (phosphatase and tensin homolog): implicated via orthology, IEA based on Pten (Mmu)
- MYH11 (myosin heavy chain 11): implicated, IAGP
- TLX2 (T cell leukemia homeobox 2): implicated via orthology, IEA based on Tlx2 (Mmu)

Further genes annotated to more specific terms (9):
- ACTG2 (actin gamma 2, smooth muscle)
- CHRM3 (cholinergic receptor muscarinic 3)
- ERBB3 (erb-b2 receptor tyrosine kinase 3)
- FLNA (filamin A)
- LMOD1 (leiomodin 1)
- MYL9 (myosin light chain 9)
- MYLK (myosin light chain kinase)
- RRM2B (ribonucleotide reductase regulatory TP53 inducible subunit M2B)
- SGO1 (shugoshin 1)
